Organism: Mus musculus
Source: singleCellBase
Tissue: Ear

Markers, PMID 31204303 (2):
Coch Otol1

Cell type: Sesc, Ear
Papers: Defective Tmprss3-Associated Hair Cell Degeneration in Inner Ear Organoids
